Disease: Cole-Carpenter syndrome
Species: Homo sapiens
Database: Orphanet rare diseases and associated genes
Description: An extremely rare form of bone dysplasia characterized by the features of osteogenesis imperfecta such as bone fragility associated with multiple fractures, bone deformities (metaphyseal irregularities and bowing of the long bones) and blue sclera, in association with growth failure, craniosynostosis, hydrocephalus, ocular proptosis, and distinctive facial features (e.g. frontal bossing, midface hypoplasia, and micrognathia).
Identifier: ORPHA:2050
Parent terms: is a Cranial malformation; is a Primary bone dysplasia with decreased bone density; is a Multiple congenital anomalies/dysmorphic syndrome without intellectual disability; is a Rare disorder with pigmented sclera; is a Genetic multiple congenital anomalies/dysmorphic syndrome without intellectual disability; is a Genetic cranial malformation

Associated genes (3):
- CRTAP (cartilage associated protein): disease-causing germline mutation(s), PMID:30462379
- P4HB (prolyl 4-hydroxylase subunit beta): disease-causing germline mutation(s), PMID:25683117
- SEC24D (SEC24 homolog D, COPII component): disease-causing germline mutation(s), PMID:25683121
